Organism: Canis lupus familiaris
Source: Gene Ontology annotations
Aspect: biological process
Evidence codes: IBA biological aspect of ancestor; IEA electronic annotation

Genes annotated directly (1):
- MT-CO1: involved in, IEA; IBA

Genes annotated directly: involved in, IEA (12):
- NDUFS8 (NADH:ubiquinone oxidoreductase core subunit S8)
- SIRT3 (sirtuin 3)
- BLOC1S1 (biogenesis of lysosomal organelles complex 1 subunit 1)
- A0A8I3NVJ4
- PDHX (pyruvate dehydrogenase complex component X)
- ATP5F1D (ATP synthase F1 subunit delta)
- DLAT (dihydrolipoamide S-acetyltransferase)
- MFN2 (mitofusin 2)
- MT-CO3
- A0A8I3NNC7
- A0A8I3PE35
- OXA1L (OXA1L mitochondrial inner membrane protein)

Genes annotated directly: involved in, IBA; IEA (8):
MTFR2, MTFR1L, MTFR1, A0A8I3S1H7, SDHB, NDUFS7, ND4, ND1

Further genes annotated to more specific terms (195):
A0A8I3MB71, A0A8I3MEA4, A0A8I3MKT0, A0A8I3ML02, A0A8I3MLJ4, A0A8I3MN01, A0A8I3MNX6, A0A8I3MTJ4, A0A8I3N0R2, A0A8I3N1E7, A0A8I3N362, A0A8I3N418, A0A8I3N486, A0A8I3N5H2, A0A8I3N6A4, A0A8I3NBV4, A0A8I3NMT8, A0A8I3NPM4, A0A8I3NQC7, A0A8I3NSX3, A0A8I3NWB8, A0A8I3NYX1, A0A8I3P0U7, A0A8I3P2H8, A0A8I3P3Q2,
A0A8I3P4I3, A0A8I3P4M1, A0A8I3P4W9, A0A8I3P6L0, A0A8I3P771, A0A8I3P8C1, A0A8I3P8S6, A0A8I3PDM7, A0A8I3PEL8, A0A8I3PH64, A0A8I3PHB7, A0A8I3PHH5, A0A8I3PI57, A0A8I3PJX4, A0A8I3PM89, A0A8I3PM93, A0A8I3PRV7, A0A8I3PS87, A0A8I3PSZ0, A0A8I3PUD1, A0A8I3PXG0, A0A8I3PXU1, A0A8I3PZE8, A0A8I3Q2Z9, A0A8I3Q4K5,
A0A8I3Q7R7, A0A8I3Q7X5, A0A8I3QBL2, A0A8I3QPR4, A0A8I3RTM4, A0A8I3RTT0, A0A8I3RUK5, A0A8I3S0H7, A0A8I3S3J3, A0A8I3S562, A0A8I3S5A9, A0A8I3S9R2, ACO2, ADPGK, ALDOA, ALDOB, ALDOC, ATP5F1B, ATP5F1E, ATP5ME, ATP5MG, ATP5PO, ATP8, BPGM, C2orf69,
COA6, COX2, COX4I1, COX4I2, COX5A, COX5B, COX6A1, COX6A2, COX7A1, COX7A2, COX7A2L, COX7B2, COX8A, COX8B, CS, CYCS, CYTB, DLD, DLST, ENO1, ENO2, ENO3, ENO4, F1PKU9, FH,
GAPDH, GAPDHS, GCK, GPI, HK1, HK2, HK3, HKDC1, IDH1, IDH2, IDH3A, IDH3B, IDH3G, L2HGDH, LOC100683076, LOC100683222, LOC100683724, LOC100684842, LOC100684983, LOC100688969, LOC100855425, LOC102151754, LOC102151775, LOC102151856, LOC102153059,
LOC102154094, LOC102154486, LOC102155410, LOC106558049, LOC106558132, LOC106558390, LOC106560188, LOC119863903, LOC119866674, LOC119866701, LOC119868178, LOC119876114, LOC119877479, LOC119879505, LOC477441, LOC477508, LOC481849, LOC608048, MDH1B, MDH2, MIMS2, ND2, ND3, ND4L, ND5,
ND6, NDUFA10, NDUFA11, NDUFA12, NDUFA7, NDUFA8, NDUFAF1, NDUFB2, NDUFB3, NDUFB6, NDUFB8, NDUFB9, NDUFC2, NDUFS1, NDUFS2, NDUFS6, NDUFV1, NDUFV2, OGDH, OGDHL, PDHA1, PFKL, PFKM, PFKP, PGAM1,
PGAM2, PGK1, PGK2, PKLR, PKM, SDHA, SDHAF2, SDHC, SDHD, STOML2, SUCLA2, SUCLG1, SUCLG2, TPI1, UCP2, UQCC3, UQCR11, UQCRFS1, UQCRH, UQCRQ

GO term: aerobic respiration
The enzymatic release of energy from inorganic and organic compounds (especially carbohydrates and fats) which requires oxygen as the terminal electron acceptor.
Identifier: GO:0009060
Parent terms: is a cellular respiration
Child terms with annotated genes: pyruvate decarboxylation to acetyl-CoA (5); glycolytic process (69); tricarboxylic acid cycle (29); oxidative phosphorylation (109); aerobic electron transport chain (79)
